Gene list: eosinophilic leukemia cell
Species: Homo sapiens
Database: Harmonizome dataset TISSUES Text-mining Tissue Protein Expression Evidence Scores
Description: A form of granulocytic leukemia cell line characterized by abnormal numbers of or a predomination of eosinophilic granulocytes in the tissues and blood. (BRENDA Tissue and Enzyme Source Ontology, BTO_0002421)
Set type: tissue
Association: protein-tissue associations from automated text-mining of biomedical literature
Measurement: association by text-mining

Genes (46):
FIP1L1, KAT5, PLA2G4A, RARA, PDGFRA, IL5, MED28, PLA2G1B, CD14, PTGDR2, CSF2, PCLAF, CCR3, RNASE3, BCL2L1, CCR1, FCER2, CCL13, EPX, IFNA2, CCL16, F2R, CASP9, CCL15, CCL25,
IFNGR1, RGMA, HMGA1, SFTPD, ICAM1, PTGDS, CCL11, CD33, TNFRSF1B, CCR2, CCL21, CCL17, FUT4, TNFRSF1A, FCGR1A, S100B, CD38, TGFB1, PF4, CCL2, IDO1
